steroid 17-alpha-monooxygenase activity
Xenopus tropicalis, Gene Ontology annotations

Catalysis of the reaction: a C21-steroid + O2 + reduced [NADPH--hemoprotein reductase] = a 17alpha-hydroxy-C21-steroid + H+ + H2O + oxidized [NADPH--hemoprotein reductase].

Identifier: GO:0004508
Synonyms: steroid 17-alpha-hydroxylase activity; steroid 17-alpha-hydroxylase-C17-20 lyase activity
Parent terms: is a steroid hydroxylase activity; is a oxidoreductase activity, acting on paired donors, with incorporation or reduction of molecular oxygen, reduced flavin or flavoprotein as one donor, and incorporation of one atom of oxygen
Aspect: molecular function
Evidence codes: IBA biological aspect of ancestor; IEA electronic annotation

Genes annotated directly (1):
- cyp17a1 (cytochrome P450 family 17 subfamily A member 1): enables, IEA; IBA

Genes annotated directly: enables, IBA (5):
cyp21a2, cyp1d1, cyp1b1, cyp1a1, cyp1c1
